# Status Epilepticus, Subclinical

Organism: Homo sapiens
Source: DisGeNET, all sources
Class: Disease or Syndrome

Score 0.3 or more (67):
ANK3 AQP4 ATP2A2 BDNF CASP1 CASP3 CASP8 CAT CD40 CDH2 CCR3 CCR7 CCR8 ABCC2 CNR1 CRH DMD EIF2S1 EPO PTK2B FOS GAP43 GDNF CCR10 GRIA2
GRM1 GRM5 HMOX1 HSPB1 IL1RN JUN JUNB JUND KCNMA1 LAMP2 MEF2C NGF NOS1 NOS2 NTF3 NTRK2 NTRK3 EIF2AK2 PTGS2 RET SCN8A CCL2 CCL3 SLC8A1 SLC8A3
SNTA1 SRC SSTR1 SSTR2 SSTR3 SSTR4 SSTR5 TNF VEGFA PDXK KCNK5 BECN1 EIF2AK3 CCR9 PNPO SLC12A5 CCR2

Score 0.1 to 0.3 (1):
- ABCB1 (ATP binding cassette subfamily B member 1)

Score below 0.1, mostly text-mined (1):
SLC9A6

UMLS: C0751522
